Disease: Brugada syndrome 5
Species: Rattus norvegicus
Database: Rat Genome Database disease ontology annotations
Description: A Brugada syndrome that has material basis in heterozygous mutation in the SCN1B gene on chromosome 19q13.
Identifier: DOID:0110222
Synonyms: BRGDA5
Parent terms: is a Brugada syndrome
Evidence codes: ISO sequence orthology

Genes annotated directly (1):
- Scn1b (sodium voltage-gated channel beta subunit 1): ISO from CTD; ISO from OMIM; ISO from ClinVar PMID:12011299
